# translation release factor activity, codon specific

Organism: Candidozyma auris
Source: Gene Ontology annotations
Aspect: molecular function
Evidence codes: IEA electronic annotation

A translation release factor that is specific for one or more particular termination codons; acts at the ribosomal A-site and require polypeptidyl-tRNA at the P-site.

Genes annotated directly (2):
- CJI97_000328: enables, IEA
- CJI97_002027: enables, IEA

Identifier: GO:0016149
Parent terms: is a translation release factor activity
